Gene set: ZAP70
Species: Homo sapiens
Database: Harmonizome dataset PhosphoSitePlus Substrates of Kinases
Description: zeta-chain (TCR) associated protein kinase 70kDa. This gene encodes an enzyme belonging to the protein tyrosine kinase family, and it plays a role in T-cell development and lymphocyte activation. This enzyme, which is phosphorylated on tyrosine residues upon T-cell antigen receptor (TCR) stimulation, functions in the initial step of TCR-mediated signal transduction in combination with the Src family kinases, Lck and Fyn. This enzyme is also essential for thymocyte development. Mutations in this gene cause selective T-cell defect, a severe combined immunodeficiency disease characterized by a selective absence of CD8-positive T-cells. Two transcript variants that encode different isoforms have been found for this gene. [provided by RefSeq, Jul 2008] (NCBI Entrez Gene Database, 7535)
Link: http://www.ncbi.nlm.nih.gov/gene/7535
Set type: kinase
Association: substrate-kinase associations from low-throughput or high-throughput phosphoproteomics data
Measurement: association by data aggregation

Genes (11):
- ZAP70 (zeta chain of T cell receptor associated protein kinase 70)
- THEMIS (thymocyte selection associated)
- SHC1 (SHC adaptor protein 1)
- MAPK11 (mitogen-activated protein kinase 11)
- MAPK14 (mitogen-activated protein kinase 14)
- LAT (linker for activation of T cells)
- SH2B3 (SH2B adaptor protein 3)
- GAB2 (GRB2 associated binding protein 2)
- DBNL (drebrin like)
- DUSP3 (dual specificity phosphatase 3)
- LCP2 (lymphocyte cytosolic protein 2)
